Organism: Homo sapiens
Source: ChEA3 tissue library, breast
Content: genes co-expressed with the factor in samples of this tissue

Co-expressed genes (300):
MAP10, PRELID3B, RAB22A, PPP4R2, GTF2A1, ZMYND11, DHX40, NOL11, SLC25A24, COIL, TSN, GID8, TAF7, ARHGAP12, TAF9B, ERCC6L2, TCFL5, RBAK, TLK2, RBM12B, PDIK1L, MASTL, GNA13, SET, SKA2,
FANCM, YME1L1, ARFIP1, FAM217B, TOP2B, ZNF12, UBE4A, HSPA14, CSDE1, ATMIN, DPM1, ZBED8, ZFP1, NUCKS1, ACBD5, CLTC, INTS2, ZNF322, AGGF1, PCF11, C3orf38, MATR3, SMIM15, CYRIB, APPBP2,
SIKE1, DPY19L4, ZBTB26, HLTF, FAM199X, ZNF140, DDX6, PSMC6, RTF2, CCT5, HMGN1, SNX4, ZBTB35, MED13, FIGNL1, ARL5B, GPBP1, ZNF148, LRIF1, STRBP, EED, B3GALNT1, RPS6KB1, POC5, ZNF572,
ARMCX5, PAIP1, NUDT21, ZNF443, ZBTB33, SPOPL, SRSF1, NRAS, PCMTD2, CCDC117, ZNF845, BRCA2, NEDD1, SP3, STAM2, CRNKL1, BAG5, SPICE1, TOPBP1, MIER3, PSMD12, SOCS4, SLF2, OTUD6B, RAD54B,
ATPSCKMT, VMA21, AZIN1, FASTKD3, TRIM37, PPP1R3D, WDHD1, PPP1R2, ZNF252P, ZNF510, YY1, SUMO3, GMCL1, SEPHS1, EPB41L5, RAE1, RPE, PRKAR1A, XRN2, DCAF13, CSTF1, MAP3K2, WAPL, PPP6C, SAMD15,
TRAPPC13, CMTR2, EIF3E, BCAS2, UTP18, SEC22B, ARMC1, HENMT1, ATP5F1E, MAP4K3, MAP3K7, SUMO2, ASNSD1, PPP6R3, CACYBP, CCZ1B, MSL3B, CAND1, ATP6V1C1, TMPO, PSMD10, DCUN1D4, EXOC6, NMD3, HNRNPC,
TRIQK, BRIP1, SUV39H2, PPP2R5E, MBD4, USP51, GAS2L3, LMBRD2, ZNF24, USP32, NAA50, NUDCD1, UBA5, RMP64, CSE1L, PPM1A, SBNO1, HNRNPF, N4BP2, SPTSSB, DCP2, PFDN4, MSH2, PRMT9, CENPI,
RUMY4, BTF3L4, NET1, AP1AR, THUMPD3, TAF11, ANKRD18EP, RAD17, NCOA3, LARP4, GON7, SCRN1, XPO1, CSTF2, NGDN, ZNF564, H3-3B, BOD1, INPP4B, C2orf69, CBX3, ZFP62, ZNF823, BUB3, SF3B1,
BARD1, SLC44A1, ZNF184, PPP1R15B, HEATR6, BLM, ZNF75D, RNGTT, HNRNPLL, ARL5A, SIX4, E2F6, RAD23B, SMARCA5, ZBTB6, MPHOSPH9, STYX, ASTE1, FTSJ3, SUPT16H, METTL18, HOOK1, FAM91A1, SUCO, TFAM,
ZBTB41, MNAT1, ATF1, PTBP3, ACAP2, CHD6, VBP1, AURKA, PDS5B, EFR3A, NELFCD, NUP54, BMI1, PHTF2, NBN, CDYL2, TADA1, ALG10, AMZ2, TMX1, UBA2, KLHDC2, DNA2, POLA1, PSMD14,
HNRNPH2, GDI2, ZMYM1, HNRNPK, FBXO21, ZBTB11, TMED8, OXR1, PPM1D, MKRN2, POT1, PLEKHF2, EBAG9, RNF139, EIF5, ZNF627, TUBD1, NUDT12, RAB5A, PPAT, AP1G1, PARD6B, PRIM1, BRWD1, SPIN1,
TMEM38B, OARD1, AAGAB, MSH6, TAF1B, PSMC1, XRCC5, GTPBP4, CHML, BZW1, ZNF420, ZNF217, CEP15, CUL2, C5orf34, ERCC6L, DICER1, SAE1, RBM27, ZNF654, ZNF227, C18ORF21, GLRX5, EPM2AIP1, HSF2

Transcription factor: TIGD7 (tigger transposable element derived 7)
